Disease: atopic dermatitis 2
Species: Rattus norvegicus
Database: Alliance of Genome Resources disease annotations
Description: An atopic dermatitis conferred by variation in the FLG gene on chromosome 1q21.
Identifier: DOID:0110098
Synonyms: ATOD2
Parent terms: is a atopic dermatitis
Evidence codes: IEA electronic annotation

Associated genes (1):
- Flg (filaggrin): implicated via orthology, IEA based on FLG (Hsa)
